Organism: Mus musculus
Source: Gene Ontology annotations
Aspect: biological process
Evidence codes: IEA electronic annotation

Genes annotated directly (1):
- Tgfb1 (transforming growth factor, beta 1): involved in, IEA

Further genes annotated to more specific terms (75):
Abl1 Adamts12 Agt Agtr1a Agtr1b Agtr2 Alox12 Ar Bmp4 Bmp7 Btbd7 Cav3 Cdh1 Ctnnb1 Ctnnd1 Cxcl10 Egf Esr1 Etv5 Fgf1 Fgf10 Fgf2 Fgf7 Fgfr1 Fkbpl
Foxp1 Gata3 Gdnf Gja1 Grem1 Hgf Hoxb7 Hoxd13 Itgax Lbx2 Lcn2 Lgr4 Lhx1 Lif Maged1 Mdk Met Mmrn2 Nog Ntn4 Pax2 Pax8 Pdgfa Pdgfra Phb2
Pik3cd Rnf207 Rxra Sall1 Sfrp1 Shh Sirt6 Six1 Six2 Six4 Smo Snai2 Sox8 Sox9 Stox1 Sulf1 Tacstd2 Tbx2 Tnf Vegfa Wnt2 Wnt2b Wnt4 Wnt5a Wnt5b

GO term: regulation of morphogenesis of an epithelium
Any process that modulates the frequency, rate or extent of morphogenesis of an epithelium.
Identifier: GO:1905330
Synonyms: regulation of epithelium morphogenesis
Parent terms: is a regulation of anatomical structure morphogenesis
Regulates: regulates morphogenesis of an epithelium
Child terms with annotated genes: regulation of prostatic bud formation (6); regulation of branching involved in prostate gland morphogenesis (6); regulation of branching involved in salivary gland morphogenesis (11); regulation of branching involved in mammary gland duct morphogenesis (5); regulation of branching involved in lung morphogenesis (7); regulation of branching involved in ureteric bud morphogenesis (24); regulation of heart looping (2); regulation of endothelial tube morphogenesis (7); regulation of convergent extension involved in gastrulation (2); regulation of otic vesicle morphogenesis (1); regulation of epithelial tube formation (9); negative regulation of morphogenesis of an epithelium (8); positive regulation of morphogenesis of an epithelium (43); regulation of blood vessel branching (8)
